# ropinirole

Organism: Homo sapiens
Source: DSigDB
Evidence: approved drug, PubChem bioassay activity

Targets (4):
- CYP2D6 (cytochrome P450 family 2 subfamily D member 6 (gene/pseudogene)): Potency 3.1623 uM
- DRD2 (dopamine receptor D2): Ki 0.0072 uM; EC50 0.083 uM; EC50 0.304 uM; Ki 0.69183 uM
- DRD3 (dopamine receptor D3): EC50 0.004 uM; EC50 0.0103 uM; Ki 0.019 uM; EC50 0.0192 uM
- HTR1A (5-hydroxytryptamine receptor 1A): Ki 1.706 uM
